# bacterial meningitis

Organism: Danio rerio
Source: Alliance of Genome Resources disease annotations
Evidence codes: IEA electronic annotation

A meningitis that has material basis in a bacterial infection.

Associated genes (34):
- ache (acetylcholinesterase (Yt blood group)): marker via orthology, IEA based on ACHE (Hsa)
- apcs (amyloid P component, serum): marker via orthology, IEA based on CRP (Hsa)
- bdnf (brain derived neurotrophic factor): marker via orthology, IEA based on Bdnf (Rno)
- crp3 (C-reactive protein 3): marker via orthology, IEA based on CRP (Hsa)
- crp4 (C-reactive protein 4): marker via orthology, IEA based on CRP (Hsa)
- crp5 (c-reactive protein, pentraxin-related 5): marker via orthology, IEA based on CRP (Hsa)
- crp6 (C-reactive protein 6): marker via orthology, IEA based on CRP (Hsa)
- crp7 (C-reactive protein 7): marker via orthology, IEA based on CRP (Hsa)
- cysltr1 (cysteinyl leukotriene receptor 1): marker via orthology, IEA based on Cysltr1 (Rno)
- cysltr2a (cysteinyl leukotriene receptor 2a): marker via orthology, IEA based on Cysltr2 (Rno)
- cysltr2b (cysteinyl leukotriene receptor 2b): marker via orthology, IEA based on Cysltr2 (Rno)
- il4r.1 (interleukin 4 receptor, tandem duplicate 1): marker via orthology, IEA based on IL4R (Hsa)
- il6 (interleukin 6 (interferon, beta 2)): implicated via orthology, IEA based on Il6 (Rno)
- im:7151449 (im:7151449): marker via orthology, IEA based on CD46 (Hsa)
- irak4 (interleukin 1 receptor associated kinase 4): implicated via orthology, IEA based on IRAK4 (Hsa)
- lgals3a (galectin 3a): marker via orthology, IEA based on Lgals3 (Rno)
- lgals3b (galectin 3b): marker via orthology, IEA based on Lgals3 (Rno)
- lgals9l1 (lectin, galactoside-binding, soluble, 9 (galectin 9)-like 1): marker via orthology, IEA based on Lgals9l1 (Rno)
- lgals9l3 (lectin, galactoside-binding, soluble, 9 (galectin 9)-like 3): marker via orthology, IEA based on Lgals9l1 (Rno)
- lgals9l4 (lectin, galactoside-binding, soluble, 9 (galectin 9)-like 4): marker via orthology, IEA based on Lgals9l1 (Rno)
- lgals9l5 (lectin, galactoside-binding, soluble, 9 (galectin 9)-like 5): marker via orthology, IEA based on Lgals9l1 (Rno)
- lgals9l6 (lectin, galactoside-binding, soluble, 9 (galectin 9)-like 6): marker via orthology, IEA based on Lgals9l1 (Rno)
- marco (macrophage receptor with collagenous structure): marker via orthology, IEA based on Marco (Rno)
- mmp2 (matrix metallopeptidase 2): implicated via orthology, IEA based on Mmp2 (Rno)
- mmp9 (matrix metallopeptidase 9): implicated via orthology, IEA based on MMP9 (Hsa), Mmp9 (Rno) | marker via orthology, IEA based on Mmp9 (Rno)
- ngfa (nerve growth factor a (beta polypeptide)): marker via orthology, IEA based on Ngf (Rno)
- ngfb (nerve growth factor b (beta polypeptide)): marker via orthology, IEA based on Ngf (Rno)
- ntrk2a (neurotrophic tyrosine kinase, receptor, type 2a): marker via orthology, IEA based on Ntrk2 (Rno)
- parp1 (poly (ADP-ribose) polymerase 1): implicated via orthology, IEA based on PARP1 (Hsa)
- rela (RELA proto-oncogene, NF-kB subunit a): marker via orthology, IEA based on Rela (Rno)
- s100b (S100 calcium binding protein, beta (neural)): marker via orthology, IEA based on S100B (Hsa)
- serping1 (serpin peptidase inhibitor, clade G (C1 inhibitor), member 1): implicated via orthology, IEA based on SERPING1 (Hsa)
- si:ch211-226m16.2 (si:ch211-226m16.2): marker via orthology, IEA based on CHI3L1 (Hsa)
- tnfa (tumor necrosis factor a (TNF superfamily, member 2)): marker via orthology, IEA based on Tnf (Rno)

Further genes annotated to more specific terms (4):
- mmp13b (matrix metallopeptidase 13b)
- nod2 (nucleotide-binding oligomerization domain containing 2)
- tlr2 (toll-like receptor 2)
- tlr4ba (toll-like receptor 4b, duplicate a)

Identifier: DOID:9470
Synonyms: bacterial meningitides
Parent terms: is a Central Nervous System Bacterial Infections; is a meningitis
Child terms with annotated genes: meningococcal meningitis (7)
